vasopressin
Homo sapiens, Harmonizome dataset Phosphosite Textmining Biological Term Annotations

A family of cyclic nonapeptide hormones found in most mammals. Synthesised in the hypothalamus and stored in the post-pituitary, vasopressins play a key role in homeostasis, particularly in regulating the body's water content. Together with the similar neuropeptide oxytocin, they are believed to influence social cognition and behaviour. (Chemical Entities of Biological Interest Ontology, CHEBI_9937)

Set type: biological term
Association: protein-biological term associations by occurrence of biological term in abstracts of publications describing phosphosite on protein
Measurement: association by text-mining

Genes (19):
MAPK3 NEDD4L GNG12 SLC12A1 AP2B1 AVPR2 PTK2 MARCKS SLC12A3 AQP2 SLC14A2 AQP4 PRKD1 CUL5 SRC GNAI2 HSPB1 NPR2 MAPK1
